# pi3k

Organism: Homo sapiens
Source: Harmonizome dataset GeneRIF Biological Term Annotations
Set type: biological term
Association: gene-biological term associations from literature-supported statements describing functions of genes
Measurement: association by literature curation

Catalysis of the reaction: 1-phosphatidyl-1D-myo-inositol + ATP = a 1-phosphatidyl-1D-myo-inositol 3-phosphate + ADP + 2 H(+). (Gene Ontology, GO_0016303)

Genes (459):
CYTH1, NCF1, TSC1, PRKG1, TRAF3IP2, AKT2, SHC1, STAT5A, F3, IRF7, IL27, CRNDE, MTOR, CDC42, CAPN2, IL6, MAPK1, DLG1, IL2, IRAK4, VTN, ITGA2B, MET, NCR3, MAP2K1,
CD244, GRB2, ZIC1, HDAC2, SSH1, S1PR1, RAC1, CD40, IGFBP3, HOXA9, NME1, IL17A, IL10, FGF2, MYC, CCN3, RGS3, NCF4, ICOS, BRD7, ITGB5, TWIST1, PDPK1, PAK1, RPS6KB1,
EIF4EBP1, MICA, PDGFB, PTK2B, FLT1, HSPA5, AGTR2, RELA, PGR, CCN1, SLC1A5, STAT3, IRF3, MIF, ZAP70, MAPK14, WWTR1, LAT, BIRC5, IL15, JAK1, EGR1, RHOA, RASA1, RAB5B,
HRAS, OCLN, KLK3, GP6, SIRT2, BSG, TWIST2, EGFR, NCF1C, GAPDH, CDK4, IL3, ADRB1, STAT1, CD38, BECN2, MIR27A, LEP, CDH5, BECN1, KAT5, MMP9, TNF, EGF, CHI3L1,
KIF2A, IRS1, TGFBI, WASF3, TYK2, TNFSF9, IL24, IL2RB, ALK, BCL2L11, PON2, IL4, ITGA9, IL4R, APP, CNTFR, SPP1, INS, KLRK1, RAF1, PRKDC, HSP90AA1, ARRB2, SYK, TERT,
TNFSF10, PLXNB1, BRCA2, FLNC, KLF4, MIR7-3, ESR2, NBN, ITGAL, TSC22D3, CSF2, CCND2, SLIT2, SKP2, FAS, SPHK1, PLA2G4B, MMP13, CCK, PTGER2, CXCL8, FBXW7, IL1B, XIAP, TFF3,
MPP3, IGF1R, JAK3, SST, RAP1B, SCARB1, ITGA5, ITGA6, JAK2, RPS6KA2, KIT, PIK3C3, LTB4R, CDK6, NOS2, PIK3CD, FOXO3, CXCL12, HAVCR1, CD44, ERBB2, PTGS2, IL2RA, PROC, IGF2BP3,
SELE, IGF1, MAP3K7, AR, RAC2, PTEN, CBLB, STAT6, TP63, STMN1, PDCD4, ITGB3, SLC22A2, GNLY, SERPINE1, MUC1, BRAF, ITGAM, PRLR, SHH, ERBB3, GRK2, SLC2A12, OLIG2, PLAUR,
GSK3A, FASN, BCR, CD40LG, PDE4A, MAP2K4, MSLN, PLEK2, MAPK8, CTNNB1, PIK3CG, PARP1, NOS3, INPP4B, PRKACB, GSK3B, PPARGC1B, TAF5L, PIM1, HGF, SLC5A5, SACK1A, ELK1, THRB, MAPK9,
TNFRSF10B, TIAM1, SH3BP2, SMAD1, PLCG1, GABPA, DYNC1I1, SIRT1, PKD1, CD28, ICAM1, PTPN11, CDKN1B, YWHAZ, SH2B3, STC1, DEFB4A, RACK1, MIR126, MIR7-1, TRPV1, VCAM1, TNFSF13B, PREX2, CADM1,
FN1, SMURF2, LTK, BTK, RAG2, LCP2, NFE2L2, CRHR1, LGALS1, DOCK2, IRS4, IGF2, RARA, DAB1, RPS6KA6, PIK3R1, F2, RHOG, AKT3, IRAK3, IL12B, AKT1, GAB1, ROCK1, CDKN1C,
TLR3, CD14, LGALS8, PAWR, LRP8, PDGFA, HDAC7, KDR, CTNND1, ARAP3, CYBB, SYTL1, CDH1, FLT3, FMR1, NRAS, CSNK2A1, MAPK8IP3, MST1R, EFNB2, TIRAP, GNB1, DUSP1, NDRG1, KCNQ1,
PDCD10, SKIL, PODXL, FGFR2, KCNMA1, P2RY12, SELPLG, BCL2, NFKB1, FCGR3A, FUT7, MIR200B, ACAT1, PLD1, IL17RA, RPS6KA1, IL5, RHO, PSMD4, TGFB1, CHIT1, PLA2G7, BDNF, TRAF6, ADAP1,
RASSF5, MMP2, RHEB, F2R, SGK1, PRKAB1, CD274, TERF2IP, BDKRB2, SOCS1, NR4A1, CIDEC, CXCR4, TLR9, RPS6KB2, PIK3CB, ZFYVE9, RAB5A, TIMP1, CXCL11, ADRB2, PIK3IP1, SRC, MAP2K2, FOXO1,
CBL, RACGAP1, GAB2, PIK3C2B, CDKN1A, TGFBR2, LGALS9, TJP1, IFNB1, PRKCQ, CD63, MMP1, STIP1, IFNG, PRKCB, MYD88, TNFSF15, TGM2, TLR5, ESR1, IL2RG, PECAM1, PRKCD, MTM1, THBD,
TIMP3, PA2G4, RXRA, MAF, BRCA1, VEGFA, CDH2, ZFPM2, PLEKHA2, EDN1, CCR7, FCGR3B, PPARG, UVRAG, PIK3CA, TNFRSF1A, SKAP1, STUB1, BIRC3, BCL2L1, AGT, EZR, TNFRSF4, ARRB1, HMOX1,
BMP2, PRKAA1, NTRK2, PIK3R5, MYCN, MMP14, SOCS3, MUC2, TGFBR1, CCND1, MIR7-2, RGS16, ITGB2, TLR2, AQP9, TLR4, PTK2, FYN, MCL1, TP53, PIK3R2, ITGAV, LASP1, IL11, PIK3R6,
ACP3, BMX, SH2D1A, IMPDH2, CIDEA, CASR, KRAS, PLAU, PRKCA, SREBF1, ILK, ITGB1, PAX3, TSC2, FGFR3, ALYREF, HSPB6, JUN, FOSL1, ZBTB16, CRYAA, EPO, PF4, RAB27A, CRKL,
ST8SIA3, ABL1, POU3F2, MAPK3, HIF1A, CLEC2D, TRAF2, NPM1, CFL1
